MP_ABNORMAL_MITOCHONDRIAL_TRANSLATION
Mus musculus, MSigDB 2026.2.Mm, Mammalian Phenotype Ontology

any anomaly in the chemical reactions and pathways involved in the formation of a protein in a mitochondrion

Exact source: MP:0031746

Members (13):
- Mrpl22 (mitochondrial ribosomal protein L22)
- Mrps34 (mitochondrial ribosomal protein S34)
- Mtfmt (mitochondrial methionyl-tRNA formyltransferase)
- Angel2 (angel homolog 2)
- Mrps18c (mitochondrial ribosomal protein S18C)
- Mrpl44 (mitochondrial ribosomal protein L44)
- mt-Tl1 (tRNA leucine 1, mitochondrial)
- Mrpl3 (mitochondrial ribosomal protein L3)
- Mrps12 (mitochondrial ribosomal protein S12)
- Cdk5rap1 (CDK5 regulatory subunit associated protein 1)
- Cox14 (cytochrome c oxidase assembly protein 14)
- Mrps22 (mitochondrial ribosomal protein S22)
- Gfm1 (G elongation factor, mitochondrial 1)
